# Pole4

Organism: Mus musculus
Source: miEAA, miRTarBase mature

microRNAs (2):
- mmu-miR-3065-5p
- mmu-miR-350-3p
